GO term: organophosphate metabolic process
Species: Dictyostelium discoideum
Database: Gene Ontology annotations
Description: The chemical reactions and pathways involving organophosphates, any phosphate-containing organic compound.
Identifier: GO:0019637
Synonyms: organophosphate metabolism
Parent terms: is a phosphorus metabolic process
Child terms with annotated genes: fructose 6-phosphate metabolic process (1); fructose 2,6-bisphosphate metabolic process (2); phospholipid metabolic process (148); nucleoside phosphate metabolic process (168); glyceraldehyde-3-phosphate metabolic process (4); ribose phosphate metabolic process (73); fructose 1,6-bisphosphate metabolic process (2); thiamine diphosphate metabolic process (1); pyridoxal 5'-phosphate metabolic process (4); molybdopterin cofactor metabolic process (6); inositol phosphate metabolic process (9); organophosphate catabolic process (43); glucose 6-phosphate metabolic process (14); alditol phosphate metabolic process (3); organophosphate biosynthetic process (217)
Aspect: biological process
Further genes annotated only to more specific terms: 334
Evidence codes: IEA electronic annotation

Genes annotated directly (2):
- captB (CDP-alcohol phosphatidyltransferase): involved in, IEA
- DDB_G0279053 (hypothetical protein): involved in, IEA
